Urogenital Abnormalities
Homo sapiens, Rat Genome Database disease ontology annotations

Congenital structural abnormalities of the UROGENITAL SYSTEM in either the male or the female.

Identifier: DOID:9001611
Synonyms: Genitourinary Abnormalities; Genitourinary Abnormality; genitourinary tract anomalies; INHERITED GENITOURINARY TRACT ANOMALIES; urogenital abnormality
Parent terms: is a Congenital Abnormalities; is a Urogenital Diseases
Child terms with annotated genes: Antley-Bixler syndrome with disordered steroidogenesis (2); IMAGe syndrome (1); popliteal pterygium syndrome (3); Robinow syndrome (10); hand-foot-genital syndrome (1); FICUS syndrome (1); Fraser syndrome (17); syndromic microphthalmia 6 (1); syndactyly-telecanthus-anogenital and renal malformations syndrome (1); corpus callosum agenesis-abnormal genitalia syndrome (2); X-linked lissencephaly 2 (1); hypospadias (84); Alport syndrome (17); renal agenesis (29); blepharophimosis, ptosis, and epicanthus inversus syndrome (1); disorder of sexual development (342); IMAGEI Syndrome (1); Epispadias (29); Fused Kidney (23); Short Stature and Microcephaly with Genital Anomalies (1); Genitopatellar Syndrome (1); Structural Heart Defects and Renal Anomalies Syndrome (1); Multicystic Dysplastic Kidney (26); GENITOURINARY AND/OR BRAIN MALFORMATION SYNDROME (1); Beaulieu-Boycott-Innes Syndrome (1); B-Cell Immunodeficiency, Distal Limb Anomalies, and Urogenital Malformations (2); Cardiac-Urogenital Syndrome (1); Pyelectasis (20); Urinary Tract Abnormalities (1)
Further genes annotated only to more specific terms: 532
Evidence codes: EXP inferred from experiment; IAGP association of genotype and phenotype

Genes annotated directly (9):
- AGTR2 (angiotensin II receptor type 2): IAGP PMID:15470205; IAGP PMID:16133060
- FGD1 (FYVE, RhoGEF and PH domain containing 1): EXP from CTD PMID:10930571
- HOXA11 (homeobox A11): EXP from CTD PMID:35253374; IAGP from ClinVar PMID:32666543
- HOXA13 (homeobox A13): IAGP PMID:9020844
- IRF6 (interferon regulatory factor 6): IAGP PMID:12219090
- SAMD9 (sterile alpha motif domain containing 9): EXP from CTD PMID:27182967
- TBC1D31 (TBC1 domain family member 31): IAGP from ClinVar PMID:37468454
- TGFB2 (transforming growth factor beta 2): EXP from CTD PMID:9217007
- WNT4 (Wnt family member 4): IAGP PMID:15317892
